# PMC4498179-srep11671-s1.pdf-166-ULK2 ULK2

Organism: Homo sapiens
Source: Enrichr library Rummagene kinases
Set type: gene sets mined from supplementary tables of open-access papers
Resource: https://rummagene.com/

Genes (55):
LILRB1, LPIN2, SESTD1, DOCK2, MFNG, TYROBP, ENTPD1, CALCRL, SHROOM3, METTL15P1, ERP44, ATF3, NFASC, DIO3, HLA-DQB2, SERTAD1, MTURN, CXCR1, LILRA1, LILRB5, RP1, LILRA6, RILPL2, PPIL6, NR3C1,
SNX30, FIGN, JUND, VPS13D, CLCN4, ABCC9, ERRFI1, TBX4, COLEC12, ECRG4, SNTB1, MEOX2, HLA-DQB1, TLR4, CST3, ECHDC1, ATP13A4, LILRB2, LILRA2, ENTREP1, HLA-DMA, LGALS3, SLC19A2, METTL15, MFSD2A,
LILRA3, ERP27, LILRA4, SHC3, FOXA2

Study: PMC4498179
